Organism: Aspergillus nidulans FGSC A4
Source: Gene Ontology annotations
Aspect: biological process
Evidence codes: IEA electronic annotation

Genes annotated directly (2):
- ANIA_08867 (serine--tRNA ligase SES1): involved in, IEA
- ANIA_10353 (putative serine--tRNA ligase DIA4): involved in, IEA

GO term: conversion of seryl-tRNAsec to selenocys-tRNAsec
The modification process that results in the conversion of serine, carried by a specialized tRNA(ser) (which can read a UGA anticodon), to selenocysteine.
Identifier: GO:0001717
Parent terms: is a charged-tRNA amino acid modification
